Phenotype: Narrow forehead
Species: Homo sapiens
Database: Human Phenotype Ontology gene annotations
Description: Width of the forehead or distance between the frontotemporales is more than two standard deviations below the mean (objective); or apparently narrow intertemporal region (subjective).
Identifier: HP:0000341
Synonyms: Bitemporal narrowing; Bitemporal narrowness; Bitemporal skull narrowing; Decreased width of the forehead; Intertemporal narrowing; Narrow bitemporal diameter
Parent terms: is a Abnormal forehead morphology

Genes with this phenotype in their diseases (218):
- CCDC88A: PEHO-like syndrome (OMIM:617507, 3/3)
- RBSN: congenital myelofibrosis with anemia, neutropenia, developmental delay, and ocular abnormalities (OMIM:620939, 2/3)
- CRELD1: Jeffries-Lakhani neurodevelopmental syndrome (OMIM:620771, 2/18)
- FLNA (filamin A): Melnick-Needles syndrome (OMIM:309350, 2/2)
- KAT6A: KAT6-related intellectual disability-craniofacial anomalies-cardiac defects syndrome (ORPHA:457193, very frequent); autosomal dominant intellectual disability-craniofacial anomalies-cardiac defects syndrome (OMIM:616268)
- EBF3: Distal deletion 10q syndrome (ORPHA:96148, very rare)
- UGP2: developmental and epileptic encephalopathy, 83 (OMIM:618744, 3/13)
- MKRN3: Prader-Willi syndrome (OMIM:176270, frequent)
- USP9X: X-linked female restricted facial dysmorphism-short stature-choanal atresia-intellectual disability (ORPHA:480880, occasional); intellectual developmental disorder, X-linked 99, syndromic, female-restricted (OMIM:300968)
- CCDC47: trichohepatoneurodevelopmental syndrome (OMIM:618268, 3/4)
- BRAF: cardiofaciocutaneous syndrome 1 (OMIM:115150, 15/19); LEOPARD syndrome 3 (OMIM:613707, 1/1); Noonan syndrome 7 (OMIM:613706, 3/5)
- COG7 (component of oligomeric golgi complex 7): COG7-congenital disorder of glycosylation (OMIM:608779, 3/3)
- KATNB1: Lissencephaly syndrome, Norman-Roberts type (ORPHA:89844, frequent)
- DCHS1 (dachsous cadherin-related 1): van Maldergem syndrome 1 (OMIM:601390)
- CTCF: CTCF-related neurodevelopmental disorder (OMIM:615502, 1/46); CTCF-related neurodevelopmental disorder (ORPHA:363611, occasional)
- PPP1R21: neurodevelopmental disorder with hypotonia, facial dysmorphism, and brain abnormalities (OMIM:619383, 2/6)
- RYR1 (ryanodine receptor 1): Benign Samaritan congenital myopathy (ORPHA:324581, very frequent)
- BMP2: short stature, facial dysmorphism, and skeletal anomalies with or without cardiac anomalies 1 (OMIM:617877)
- PUF60: 8q24.3 microdeletion syndrome (ORPHA:508488, occasional); 8q24.3 microdeletion syndrome (OMIM:615583, 3/5)
- LGI4: arthrogryposis multiplex congenita 1, neurogenic, with myelin defect (OMIM:617468, 1/1)
- AP4S1: Severe intellectual disability and progressive spastic paraplegia (ORPHA:280763, occasional)
- IKZF2 (IKAROS family zinc finger 2): ICHAD syndrome (OMIM:621234, 1/1)
- SPEN: Radio-Tartaglia syndrome (OMIM:619312, 6/32)
- NUP107: Galloway-Mowat syndrome 7 (OMIM:618348, 5/5); nephrotic syndrome, type 11 (OMIM:616730)
- TBCK: hypotonia, infantile, with psychomotor retardation and characteristic facies 3 (OMIM:616900, 14/16)
- HS2ST1 (heparan sulfate 2-O-sulfotransferase 1): neurofacioskeletal syndrome with or without renal agenesis (OMIM:619194, 2/4)
- SLC16A2: Allan-Herndon-Dudley syndrome (OMIM:300523)
- EPG5: Vici syndrome (OMIM:242840, 1/27)
- MAP2K1: cardiofaciocutaneous syndrome 1 (OMIM:115150, 15/19)
- PLAA: neurodevelopmental disorder with progressive microcephaly, spasticity, and brain anomalies (OMIM:617527, 2/7)
- SNRPN: Prader-Willi syndrome due to translocation (ORPHA:177907, frequent)
- PPP2R3C: gonadal dysgenesis, dysmorphic facies, retinal dystrophy, and myopathy (OMIM:618419, 2/4)
- ELFN1: Dursun-Ozgul neurodevelopmental syndrome (OMIM:621344, 4/4)
- NUP133: Galloway-Mowat syndrome 8 (OMIM:618349, 2/4)
- FGFR1: Non-syndromic metopic craniosynostosis (ORPHA:3366, frequent)
- ZIC2: holoprosencephaly 5 (OMIM:609637, 14/30)
- SMPD4: neurodevelopmental disorder with microcephaly, arthrogryposis, and structural brain anomalies (OMIM:618622, 1/21)
- PUM1: neurodevelopmental disorder with motor abnormalities, seizures, and facial dysmorphism (OMIM:620719, 3/5)
- PIGU: glycosylphosphatidylinositol biosynthesis defect 21 (OMIM:618590, 1/5)
- MN1: CEBALID syndrome (OMIM:618774)
- OSGEP: Galloway-Mowat syndrome 3 (OMIM:617729)
- KDM2B: neurodevelopmental disorder with congenital cardiac defects and variable renal and ocular abnormalities (OMIM:621474, 2/8)
- KCNK9: Birk-Barel syndrome (ORPHA:166108, frequent); Birk-Barel syndrome (OMIM:612292, 4/4)
- PIGB: developmental and epileptic encephalopathy, 80 (OMIM:618580, 1/9)
- LIG4: DNA ligase IV deficiency (OMIM:606593, 1/1)
- VPS53: pontocerebellar hypoplasia type 2E (OMIM:615851, 2/2)
- TSPEAR: tooth agenesis, selective, 10 (OMIM:620173, 1/4)
- CDC42: Takenouchi-Kosaki syndrome (OMIM:616737); Takenouchi-Kosaki syndrome (ORPHA:487796, occasional)
- PIGN: multiple congenital anomalies-hypotonia-seizures syndrome 1 (OMIM:614080)
- QARS1: diffuse cerebral and cerebellar atrophy - intractable seizures - progressive microcephaly syndrome (OMIM:615760)
- NBAS (NBAS subunit of NRZ tethering complex): short stature-optic atrophy-Pelger-Huët anomaly syndrome (OMIM:614800, 31/34)
- PWAR1: Prader-Willi syndrome (OMIM:176270, frequent)
- ABL1: congenital heart defects and skeletal malformations syndrome (OMIM:617602, 1/6)
- HERC2: Prader-Willi syndrome (OMIM:176270, frequent)
- NDE1: Lissencephaly syndrome, Norman-Roberts type (ORPHA:89844, frequent)
- TUBGCP2: pachygyria, microcephaly, developmental delay, and dysmorphic facies, with or without seizures (OMIM:618737, 3/10)
- SLC25A46: neuropathy, hereditary motor and sensory, type 6B (OMIM:616505)
- ELN: Williams-Beuren syndrome (OMIM:194050, frequent)
- UNC13A: neurodevelopmental disorder with hypotonia, epilepsy, and absent speech (OMIM:621455, 2/2)
- CLP1: pontocerebellar hypoplasia type 10 (OMIM:615803, 1/2)
- AXIN1: craniometadiaphyseal osteosclerosis with hip dysplasia (OMIM:620558, 1/1)
- ATP6AP2: intellectual developmental disorder, X-linked, syndromic, Hedera type (OMIM:300423, 1/1)
- CARS1: microcephaly, developmental delay, and brittle hair syndrome (OMIM:618891, 1/4)
- ATRX (ATRX chromatin remodeler): intellectual disability-hypotonic facies syndrome, X-linked, 1 (OMIM:309580)
- GTF3C3: neurodevelopmental disorder with dysmorphic facies, brain anomalies, and seizures (OMIM:621201, 5/16)
- SMG9: heart and brain malformation syndrome (OMIM:616920, 1/2)
- SETBP1: Schinzel-Giedion syndrome (ORPHA:798, frequent)
- SMC3: Cornelia de Lange syndrome 3 (OMIM:610759, 2/3)
- SMARCD1: Coffin-Siris syndrome 11 (OMIM:618779, 1/5)
- NAA20: intellectual developmental disorder, autosomal recessive 73 (OMIM:619717, 1/5)
- RELN: Lissencephaly syndrome, Norman-Roberts type (ORPHA:89844, frequent)
- RTL1: Kagami-Ogata syndrome due to maternal 14q32.2 microdeletion (ORPHA:254528, occasional)
- AMPD2: pontocerebellar hypoplasia type 9 (OMIM:615809)
- NBN: Nijmegen breakage syndrome (OMIM:251260, 1/1)
- RBBP8: Seckel syndrome 2 (OMIM:606744)
- FRA10AC1: neurodevelopmental disorder with growth retardation, dysmorphic facies, and corpus callosum abnormalities (OMIM:620113, 2/5)
- NSD1: Sotos syndrome (OMIM:117550, 1/1)
- RNU4-2: neurodevelopmental disorder with hypotonia, brain anomalies, distinctive facies, and absent language (OMIM:620851, 5/60)
- SNORD116-1: Prader-Willi syndrome (OMIM:176270, frequent)
- NF1: Neurofibromatosis type 1 due to NF1 mutation or intragenic deletion (ORPHA:363700, occasional)
- IER3IP1: microcephaly, epilepsy, and diabetes syndrome 1 (OMIM:614231)
- LZTR1: Noonan syndrome 10 (OMIM:616564, 4/7); Noonan syndrome 2 (OMIM:605275, 4/7)
- AP4B1: hereditary spastic paraplegia 47 (OMIM:614066); Severe intellectual disability and progressive spastic paraplegia (ORPHA:280763, occasional)
- ADAM22: developmental and epileptic encephalopathy, 61 (OMIM:617933, 1/1)
- KCNK4: facial dysmorphism, hypertrichosis, epilepsy, intellectual/developmental delay, and gingival overgrowth syndrome (OMIM:618381, 2/3)
- MAPK1: Noonan syndrome 13 (OMIM:619087, 2/7)
- PRKAR1B: Marbach-Schaaf neurodevelopmental syndrome (OMIM:619680, 1/6)
- BICRA: Coffin-Siris syndrome 12 (OMIM:619325, 4/12)
- TCF4: Pitt-Hopkins syndrome (OMIM:610954); Pitt-Hopkins syndrome (ORPHA:2896, very frequent)
- FRMD4A: severe intellectual disability-corpus callosum agenesis-facial dysmorphism-cerebellar ataxia syndrome (OMIM:616819); Severe intellectual disability-corpus callosum agenesis-facial dysmorphism-cerebellar ataxia syndrome (ORPHA:466688, frequent)
- PURA: Severe neonatal hypotonia-seizures-encephalopathy syndrome due to 5q31.3 microdeletion (ORPHA:314655, frequent)
- SC5D: Lathosterolosis (ORPHA:46059, frequent); lathosterolosis (OMIM:607330, 1/1)
- FREM1: Non-syndromic metopic craniosynostosis (ORPHA:3366, frequent)
- DTYMK: neurodegeneration, childhood-onset, with progressive microcephaly (OMIM:619847, 1/2)
- DDX6: intellectual developmental disorder with impaired language and dysmorphic facies (OMIM:618653, 1/4)
- MEG3: Kagami-Ogata syndrome due to maternal 14q32.2 microdeletion (ORPHA:254528, occasional)
- NUP188 (nucleoporin 188): sandestig-stefanova syndrome (OMIM:618804, 2/2)
- LAGE3: Galloway-Mowat syndrome 2, X-linked (OMIM:301006, 2/3)
- MYO18B: Klippel-Feil anomaly-myopathy-facial dysmorphism syndrome (OMIM:616549, 1/2)
- GTPBP2: Jaberi-Elahi syndrome (OMIM:617988, 19/19)
- MKRN3-AS1: Prader-Willi syndrome (OMIM:176270, frequent)
- GET4 (guided entry of tail-anchored proteins factor 4): congenital disorder of glycosylation, type IIy (OMIM:620200, 1/1)
- BCL11A: 2p15p16.1 microdeletion syndrome (ORPHA:261349, frequent)
- PIGY: hyperphosphatasia with impaired intellectual development syndrome 6 (OMIM:616809, 2/2)
- MSL2: Karayol-Borroto-Haghshenas neurodevelopmental syndrome (OMIM:620985, 4/25)
- LMNB1: microcephaly 26, primary, autosomal dominant (OMIM:619179, 1/7)
- MAD1L1: mosaic variegated aneuploidy syndrome 7 with inflammation and tumor predisposition (OMIM:620189, 1/1)
- BORCS8: neurodegeneration, infantile-onset, with optic atrophy and brain abnormalities (OMIM:620987, 2/5)
- HS6ST2: Paganini-Miozzo syndrome (OMIM:301025, 2/2)
- MED16: Guillouet-Gordon syndrome (OMIM:621220, 1/19)
- SIM1: 6q16 microdeletion syndrome (ORPHA:171829, frequent)
- MAP2K2 (mitogen-activated protein kinase kinase 2): cardiofaciocutaneous syndrome 1 (OMIM:115150, 15/19); cardiofaciocutaneous syndrome 4 (OMIM:615280)
- COL18A1: Knobloch syndrome 1 (OMIM:267750, 1/1)
- DNM1 (dynamin 1): developmental and epileptic encephalopathy, 31B (OMIM:620352, 1/1)
- WBP4: NEURODEVELOPMENTAL DISORDER WITH HYPOTONIA, FEEDING DIFFICULTIES, FACIAL DYSMORPHISM, AND BRAIN ABNORMALITIES (OMIM:620852, 1/3)
- GTPBP1: neurodevelopmental disorder with characteristic facial and ectodermal features and tetraparesis 1 (OMIM:620888, 4/4)
- PLCB4: auriculocondylar syndrome 2B (OMIM:620458, 1/1)
- DDX11: Warsaw breakage syndrome (OMIM:613398, 1/1)
- SLC6A1 (solute carrier family 6 member 1): Proximal 3p25.3 microdeletion syndrome (ORPHA:435638, occasional)
- TNPO2: intellectual developmental disorder with hypotonia, impaired speech, and dysmorphic facies (OMIM:619556)
- XPO1 (exportin 1): 2p15p16.1 microdeletion syndrome (ORPHA:261349, frequent)
- GNB2: neurodevelopmental disorder with hypotonia and dysmorphic facies (OMIM:619503, 2/12)
- CACNA2D1: developmental and epileptic encephalopathy 110 (OMIM:620149, 2/2)
- DHCR24: desmosterolosis (OMIM:602398, 2/10)
- TMCO1: craniofacial dysmorphism, skeletal anomalies, and impaired intellectual development 1 (OMIM:213980)
- WSB2: Luo-Agrawal neurodevelopmental syndrome (OMIM:621552, 1/5)
- NEXMIF: X-linked intellectual disability, Cantagrel type (OMIM:300912, 5/10)
- MYOD1: myopathy, congenital, with diaphragmatic defects, respiratory insufficiency, and dysmorphic facies (OMIM:618975, 1/3)
- GOLGA2: developmental delay with hypotonia, myopathy, and brain abnormalities (OMIM:620240, 1/1)
- SPRED2: Noonan syndrome 14 (OMIM:619745, 4/4)
- NOTCH3: autosomal recessive cerebral arteriopathy with subcortical infarcts and leukoencephalopathy 1 (OMIM:621295, 1/16)
- ESAM (endothelial cell adhesion molecule): neurodevelopmental disorder with intracranial hemorrhage, seizures, and spasticity (OMIM:620371, 6/6)
- MEIS2: cardiac malformation, cleft lip/palate, microcephaly, and digital anomalies (OMIM:600987, 1/1); Cleft palate-congenital heart defect-intellectual disability syndrome due to 15q14 microdeletion (ORPHA:261190, frequent)
- MTSS2: intellectual developmental disorder with ocular anomalies and distinctive facial features (OMIM:620086, 4/4)
- SPTBN1: developmental delay, impaired speech, and behavioral abnormalities (OMIM:619475, 1/29)
- CDKL5: CDKL5-deficiency disorder (ORPHA:505652, occasional)
- PSPH: 3-phosphoserine phosphatase deficiency, infantile/juvenile form (ORPHA:79350, occasional)
- JKAMP: neurodevelopmental disorder with seizures and impaired intellectual and language development (OMIM:621533, 2/2)
- ZFX: intellectual developmental disorder, X-linked, syndromic 37 (OMIM:301118, 1/18)
- DLK1: Kagami-Ogata syndrome due to maternal 14q32.2 microdeletion (ORPHA:254528, occasional)
- ATN1: congenital hypotonia, epilepsy, developmental delay, and digital anomalies (OMIM:618494)
- GNPTAB: mucolipidosis type II (OMIM:252500)
- KIF26A: cortical dysplasia, complex, with other brain malformations 11 (OMIM:620156, 1/4)
- KDM4B: intellectual developmental disorder, autosomal dominant 65 (OMIM:619320, 1/9)
- CNTNAP2: cortical dysplasia-focal epilepsy syndrome (OMIM:610042, 1/9)
- WDR26: Skraban-Deardorff syndrome (OMIM:617616, 6/15)
- DYRK1A: Intellectual disability syndrome due to a DYRK1A point mutation (ORPHA:464311, occasional); DYRK1A-related intellectual disability syndrome (OMIM:614104, 12/12)
- SOX6: Tolchin-Le Caignec syndrome (OMIM:618971, 1/19)
- REL: 2p15p16.1 microdeletion syndrome (ORPHA:261349, frequent)
- AMER1 (APC membrane recruitment protein 1): osteopathia striata with cranial sclerosis (OMIM:300373)
- CDH11: Elsahy-Waters syndrome (OMIM:211380)
- SHOC2: Noonan syndrome-like disorder with loose anagen hair 1 (OMIM:607721, 2/25)
- TBC1D24: DOORS syndrome (OMIM:220500, 12/17)
- PWRN1: Prader-Willi syndrome (OMIM:176270, frequent)
- ZNF148: global developmental delay, absent or hypoplastic corpus callosum, and dysmorphic facies (OMIM:617260, 1/4)
- RARS2: pontocerebellar hypoplasia type 6 (OMIM:611523)
- CAMK2B: intellectual developmental disorder, autosomal dominant 54 (OMIM:617799, 1/10)
- NRCAM: neurodevelopmental disorder with neuromuscular and skeletal abnormalities (OMIM:619833, 1/8)
- FUT8: congenital disorder of glycosylation with defective fucosylation 1 (OMIM:618005, 1/3)
- KRAS: cardiofaciocutaneous syndrome 1 (OMIM:115150, 15/19)
- ERI1: spondyloepimetaphyseal dysplasia, Guo-Campeau type (OMIM:620663, 1/1); Hoxha-Aliu syndrome (OMIM:620662, 1/1)
- GPAA1: Neurodevelopmental delay-seizures-ophthalmic anomalies-osteopenia-cerebellar atrophy syndrome (ORPHA:529665, frequent); glycosylphosphatidylinositol biosynthesis defect 15 (OMIM:617810, 4/10)
- LETM1: neurodegeneration, childhood-onset, with multisystem involvement due to mitochondrial dysfunction (OMIM:620089, 1/18)
- NIPBL: Cornelia de Lange syndrome 1 (OMIM:122470, 1/7)
- AFG2B: neurodevelopmental disorder with hearing loss and spasticity (OMIM:619616, 1/25)
- TRAPPC4: neurodevelopmental disorder with epilepsy, spasticity, and brain atrophy (OMIM:618741)
- POGZ: intellectual disability-microcephaly-strabismus-behavioral abnormalities syndrome (OMIM:616364, 2/12)
- PPP1R15B: Primary microcephaly-mild intellectual disability-young-onset diabetes syndrome (ORPHA:391408, occasional)
- MED13L: Developmental delay-facial dysmorphism syndrome due to MED13L deficiency (ORPHA:369891, occasional); cardiac anomalies - developmental delay - facial dysmorphism syndrome (OMIM:616789)
- SON: ZTTK syndrome (OMIM:617140, 2/7); ZTTK syndrome (ORPHA:500150, occasional)
- CTU2: microcephaly, facial dysmorphism, renal agenesis, and ambiguous genitalia syndrome (OMIM:618142)
- TRAPPC9: Intellectual disability-obesity-brain malformations-facial dysmorphism syndrome (ORPHA:352530, very frequent)
- SLC12A6: agenesis of the corpus callosum with peripheral neuropathy (OMIM:218000)
- NAA10: Ogden syndrome (ORPHA:276432, occasional)
- AFF4: Cognitive impairment-coarse facies-heart defects-obesity-pulmonary involvement-short stature-skeletal dysplasia syndrome (ORPHA:444077, occasional)
- HNRNPK: Au-Kline syndrome (OMIM:616580, 1/2)
- RAB3GAP1: Warburg micro syndrome 1 (OMIM:600118, 1/7)
- DPH5: neurodevelopmental disorder with short stature, prominent forehead, and feeding difficulties (OMIM:620070, 3/5)
- SPOP: neurodevelopmental disorder with microcephaly and dysmorphic facies (OMIM:618828, 1/2)
- RNF13: developmental and epileptic encephalopathy, 73 (OMIM:618379, 1/3); RNF13-related severe early-onset epileptic encephalopathy (ORPHA:544503, frequent)
- ASPM: microcephaly 5, primary, autosomal recessive (OMIM:608716)
- ERF: Chitayat syndrome (OMIM:617180, 1/6)
- TBCD: early-onset progressive diffuse brain atrophy-microcephaly-muscle weakness-optic atrophy syndrome (OMIM:617193, 1/7)
- FAT4: van Maldergem syndrome 2 (OMIM:615546)
- DHCR7: Smith-Lemli-Opitz syndrome (OMIM:270400)
- WWOX: developmental and epileptic encephalopathy, 28 (OMIM:616211, 4/21)
- SUOX: isolated sulfite oxidase deficiency (OMIM:272300, 1/1)
- PPP1CB: Noonan syndrome-like disorder with loose anagen hair 2 (OMIM:617506, 1/1)
- PYCR2: PYCR2-related microcephaly-progressive leukoencephalopathy (ORPHA:481152, occasional); leukodystrophy, hypomyelinating, 10 (OMIM:616420)
- H4C9: Tessadori-Van Haaften neurodevelopmental syndrome 4 (OMIM:619951, 2/3)
- MLXIPL: Williams-Beuren syndrome (OMIM:194050, frequent)
- MDGA2: developmental and epileptic encephalopathy 122 (OMIM:621608, 5/8)
- GPT2: glutamate pyruvate transaminase 2 deficiency (OMIM:616281, 2/3); Postnatal microcephaly-infantile hypotonia-spastic diplegia-dysarthria-intellectual disability syndrome (ORPHA:477673, occasional)
- AHDC1: AHDC1-related intellectual disability - obstructive sleep apnea - mild dysmorphism syndrome (OMIM:615829, 2/16)
- NPAP1: Prader-Willi syndrome (OMIM:176270, frequent)
- FRYL: Pan-Chung-Bellen syndrome (OMIM:621049, 1/14)
- HIVEP2: intellectual developmental disorder, autosomal dominant 43 (OMIM:616977, 1/6)
- SLC6A11 (solute carrier family 6 member 11): Proximal 3p25.3 microdeletion syndrome (ORPHA:435638, occasional)
- AP4M1: hereditary spastic paraplegia 50 (OMIM:612936); Severe intellectual disability and progressive spastic paraplegia (ORPHA:280763, occasional)
- MAPKAPK5 (MAPK activated protein kinase 5): neurocardiofaciodigital syndrome (OMIM:619869, 2/3)
- SLC12A2: Kilquist syndrome (OMIM:619080, 2/2)
- SNHG14 (small nucleolar RNA host gene 14): Prader-Willi syndrome (OMIM:176270, frequent)
- ASXL1 (ASXL transcriptional regulator 1): Bohring-Opitz syndrome (OMIM:605039)
- PIGT: multiple congenital anomalies-hypotonia-seizures syndrome 3 (OMIM:615398); Intellectual disability-seizures-hypophosphatasia-ophthalmic-skeletal anomalies syndrome (ORPHA:369837, very frequent)
- SNORD115-1: Prader-Willi syndrome (OMIM:176270, frequent)
- CAMK2G: intellectual developmental disorder 59 (OMIM:618522, 1/1)
- IFT140: short-rib thoracic dysplasia 9 with or without polydactyly (OMIM:266920, 2/2)
- SMC1A (structural maintenance of chromosomes 1A): Cornelia de Lange syndrome 2 (OMIM:300590); developmental and epileptic encephalopathy, 85, with or without midline brain defects (OMIM:301044, 2/10)
- MADD: deeah syndrome (OMIM:619004, 2/12)
- DOCK7: developmental and epileptic encephalopathy, 23 (OMIM:615859, 1/3); Early-onset epileptic encephalopathy-cortical blindness-intellectual disability-facial dysmorphism syndrome (ORPHA:411986, occasional)
- H3-3A: Bryant-Li-Bhoj neurodevelopmental syndrome 1 (OMIM:619720, 4/33)
- ZNHIT3: PEHO syndrome (OMIM:260565)
- TRMT10A: Primary microcephaly-mild intellectual disability-young-onset diabetes syndrome (ORPHA:391408, occasional)
- SERPINH1: osteogenesis imperfecta type 10 (OMIM:613848, 1/1)
- AP4E1: hereditary spastic paraplegia 51 (OMIM:613744); Severe intellectual disability and progressive spastic paraplegia (ORPHA:280763, occasional)
- MAGEL2: Prader-Willi syndrome (OMIM:176270, frequent); Schaaf-Yang syndrome (OMIM:615547, 1/4)
- PPP2R5D: Houge-Janssens syndrome 1 (OMIM:616355, 1/4)
- WDR35: cranioectodermal dysplasia 2 (OMIM:613610)

Genes in whose patients this phenotype was looked for and not seen (1):
- LRRC7 (leucine rich repeat containing 7): autosomal dominant intellectual developmental disorder 77 (OMIM:621415, 0/16)
